Colon - Transverse Male 30-39
Homo sapiens, Enrichr library GTEx Tissues V8 2023

Set type: genes expressed above or below average in a tissue or tissue sample
Resource: https://gtexportal.org/home/

Up-regulated or higher (100):
AHCYL2, AOC1, AQP8, ATOH1, B4GALNT2, BCL2L15, BEST4, CA1, CA2, CA7, CALML4, CASP6, CCL15, CDH17, CDX1, CDX2, CEACAM1, CEACAM5, CEACAM7, CES3, CLDN3, CLDN7, CLRN3, COXFA4L3, DHRS11,
DQX1, EFNA2, ENTPD8, EPCAM, EPS8L3, ERN2, ETHE1, FABP1, FCGBP, FXYD3, FZD5, GAL3ST2, GCNT3, GPA33, GPR35, GUCY2C, HEPACAM2, HHLA2, HOXB9, HSD11B2, HTR3E, IHH, ISX, KRT20, KRT8,
LGALS4, LRRC19, LRRC31, LYPD8, MARVELD3, MIER3, MISP, MOGAT3, MS4A12, MTMR11, MUC12, MUC13, NOX1, NXPE1, NXPE2, NXPE4, OTOP2, PHGR1, PIGR, PIGZ, PLA2G10, PLS1, PPP1R14D, PRELID2, PRR15,
RXFP4, SACK1E, SATB2, SELENBP1, SLC26A2, SLC26A3, SLC44A4, SLC9A2, SLC9A3, SMIM22, ST6GALNAC1, TMEM236, TMEM54, TRIM31, TRPM4, TRPM6, TSPAN1, TSPAN8, TST, TUBAL3, UGT1A10, UGT1A8, UGT2B17, URAD, ZG16
